microRNA set: cytoplasmic cyclin-dependent protein kinase holoenzyme complex
Species: Homo sapiens
Database: miEAA, miRPathDB GO Cellular component mature

microRNAs (1):
- hsa-miR-215-5p
